Organism: Homo sapiens
Source: Harmonizome dataset HPO Gene-Disease Associations
Set type: phenotype
Association: gene-phenotype associations by mapping disease genes to disease phenotypes
Measurement: association by data aggregation

Genes (43):
CREBBP, ATP2A2, GJB2, CTSC, HPGD, SUFU, KRT10, PTCH1, WNT10A, FGFR2, PLEC, AIP, KRT9, KRT16, COG6, KRT17, ATP6V0A2, ASXL1, KCNJ8, NECTIN1, ERCC6, MBTPS2, GJB6, PLOD1, BRAF,
DSP, FERMT1, SLURP1, AKT1, PTCH2, AAAS, RHBDF2, ZNF469, PTEN, KRT14, ITGB4, PIGL, KRT5, HRAS, SERPINB7, KRT1, B4GALT7, ABCC9

Gene list: abnormality of the plantar skin of foot
An abnormality of the plantar part of foot, that is of the soles of the feet. (Human Phenotype Ontology, HP_0100872)
Link: http://compbio.charite.de/hpoweb/showterm?id=HP:0100872
